PEX2 (Homo sapiens): relations recorded in MSigDB transcription factor motif sets

PEX2 has its expression controlled by ELK1; EN1; GABPA; GABPB2.